Organism: Homo sapiens
Source: Harmonizome dataset DISEASES Text-mining Gene-Disease Association Evidence Scores
Set type: disease
Association: gene-disease associations from automated text-mining of biomedical literature
Measurement: association by text-mining

Genes (11):
- GLE1 (GLE1 RNA export mediator)
- UBA1 (ubiquitin like modifier activating enzyme 1)
- VRK1 (VRK serine/threonine kinase 1)
- DDX47 (DEAD-box helicase 47)
- NNAT (neuronatin)
- IGHMBP2 (immunoglobulin mu DNA binding protein 2)
- AHI1 (Abelson helper integration site 1)
- SMN1 (survival of motor neuron 1, telomeric)
- SMN2 (survival of motor neuron 2, centromeric)
- LDB3 (LIM domain binding 3)
- CAMP (cathelicidin antimicrobial peptide)

Gene list: anterior horn cell disease
